protein transport to vacuole involved in ubiquitin-dependent protein catabolic process via the multivesicular body sorting pathway
Bos taurus, Gene Ontology annotations

The process of directing proteins towards the vacuole that contributes to protein catabolism via the multivesicular body (MVB) pathway.

Identifier: GO:0043328
Synonyms: protein targeting to vacuole during ubiquitin-dependent protein breakdown via the MVB pathway; protein targeting to vacuole during ubiquitin-dependent protein degradation via the MVB pathway; protein vacuolar targeting during ubiquitin-dependent protein catabolic process via the MVB pathway; protein vacuolar targeting during ubiquitin-dependent protein catabolism via the MVB pathway; protein-vacuolar targeting during ubiquitin-dependent protein breakdown via the MVB pathway; protein-vacuolar targeting during ubiquitin-dependent protein degradation via the MVB pathway
Parent terms: is a intracellular protein transport; is a late endosome to vacuole transport via multivesicular body sorting pathway; is a protein localization to vacuole; is a establishment of protein localization to vacuole; part of ubiquitin-dependent protein catabolic process via the multivesicular body sorting pathway
Aspect: biological process
Evidence codes: IBA biological aspect of ancestor; IEA electronic annotation

Genes annotated directly (4):
- VPS28 (VPS28 subunit of ESCRT-I): involved in, IBA
- VPS25 (vacuolar protein sorting 25 homolog): involved in, IBA
- PTPN23 (protein tyrosine phosphatase non-receptor type 23): involved in, IBA
- VPS36 (vacuolar protein sorting 36 homolog): involved in, IBA; IEA
